eosinophil
Homo sapiens, Harmonizome dataset TISSUES Text-mining Tissue Protein Expression Evidence Scores

A white blood cell or other granulocyte with cytoplasmic inclusions readily stained by eosin. (BRENDA Tissue and Enzyme Source Ontology, BTO_0000399)

Set type: tissue
Association: protein-tissue associations from automated text-mining of biomedical literature
Measurement: association by text-mining

Genes (503):
RNASE3, IL5, EPX, RNASE2, CCR3, CCL11, CSF2, CD4, FIP1L1, PTGDR2, IL4, CCL13, CCL24, IL3, CLC, ICAM1, PCLAF, CCL17, MPO, VCAM1, SIGLEC8, CCL26, CD79A, ITGAM, MED28,
C5AR1, ITGA4, IL13, MS4A2, FLNC, TSLP, STAT6, ALB, CCL3, PDGFRA, PTGDS, CXCL8, TNF, FCER2, CD68, PDE4A, CCL7, CCL22, CCR1, CCL5, IL5RA, IL2, IL1B, GATA3, CD69,
CYSLTR2, LGALS9, CCL2, TGFB1, CD34, SELE, SELL, LTC4S, ATP12A, CCL8, ATP4A, CCR5, ELANE, ALOX5, COL17A1, CMA1, TSPO, CRP, IL16, ALPG, SELP, TAC1, ALPL, ALPP, CCR8,
MMP9, PAPPA, FOXP3, FN1, RNASE1, IL2RA, PRG3, ITGAL, RNASEH2A, CXCL10, LTF, JAK2, TBX21, MUC5B, HRH4, CYSLTR1, CCR2, RNASE6, IL33, CXCR3, IL10, IL33R, CCL18, HRH1, DECR1,
PTPRN2, FUT4, NELFCD, NPS, FCER1A, CD19, CSF2RA, CXCR2, IKBKG, GOT1, POMC, CD52, GOT2, CD86, SELPLG, CCL1, LYZ, IL6, TIMP1, CD300A, IL31, CEACAM8, MYH11, CD9, IL9,
GUSB, PTGDR, EPGN, ANXA5, CAT, ACP3, CRLF2, CXCL9, IL17A, LTB4R, KNG1, CCL23, SCGB1A1, OR10A4, CD33, NGF, TLR4, S100B, SFTPD, ITGB2, CD40, CD63, CCL4, TPT1, TLR2,
ALOX15, PTAFR, NCAM1, IL1A, IFNA1, SOD2, LGALS14, MAPK14, LYN, CXCR1, C3AR1, CTLA4, NR3C1, PM20D1, IL4R, CYGB, GGT1, PDGFRB, CD44, CEBPE, CXCL1, GATA2, PRG2, TNFSF8, CD80,
TNC, IL25, ZFPM1, CCL14, CD5, LGALS3, F2RL1, TBXA2R, SOCS5, NOS2, PLA2G4A, CHIC2, IL18, STAT1, PLA2G1B, CCL27, TLCD2, FAM181A, TACR1, CD40LG, FCGR1A, IGHE, RGMA, PF4, YY1,
VIP, CCL15, CXCL11, OR52J3, F2, CXCL5, CLCA1, S100A9, C3, LTA4H, CTSG, TNFRSF1A, KAT5, ANXA1, F3, CDH26, LPO, ITGA2, ICAM3, CALCA, WDR36, CD48, JUN, TLR7, PPARG,
MIF, IL17RB, CASP3, HBA2, ADAM8, PRTN3, B3GAT1, RNASE7, FTL, THY1, PTGS2, ANG, FTH1, CD276, CR1, LDB3, KITLG, IFNGR1, TLR9, NDFIP1, ARG1, CARD17P, CTRL, HLA-DRB1, TACR2,
ACE, INO80D, OSM, CXCL12, FASLG, LTA, SYK, SHARPIN, CCL21, PIK3C2A, TLR3, ADGRE1, FPR2, TNFRSF1B, GZMB, ZFP30, RETNLB, ELP6, IDO1, SIGLEC14, FPR3, HBA1, GPR135, GPR65, ETV6,
CD7, TXN, HLA-C, ADRB2, RNH1, NR1D1, IL32, PAXBP1, VEGFA, NOD1, MGST2, NR2F6, CD22, TCHH, ADAM33, TFRC, NAAA, CD163, MYD88, CHIA, STAT3, TNFSF13B, PTPRC, MYB, ORMDL3,
HP, B2M, PHF11, ALK, CXCL2, PPBP, PIK3CG, HPR, MME, MGST1, CCR7, ST3GAL3, TNFSF4, SOCS3, IL3RA, METRNL, CCL4L2, CSF3, MMP2, MMP1, CCL4L1, CYBA, PTGS1, DPP10, HMGB1,
BTK, CXCL13, FPR1, GSTA3, GSTA4, GSTA2, CD244, SCG2, GSTA1, CADM1, MINDY3, AKT1, IL1RN, CCL16, LGALS8, ACTG1, SPIN4, C5, FLT3, FLG, INS, FGFR1, ACTB, S100A8, PRF1,
MAPK8, NCF4, ZMYM2, PI3, ARHGAP42, CISH, GPR17, PDE5A, OR10J5, MMP12, OR3A2, TLR8, PSMC6, CASP8, IL12A, SERPINB2, GGT2P, PDCL, RNASE8, SRC, SIGLEC9, RAC2, LAMB4, NUMBL, GPX1,
RETN, RAG2, TF, FGR, NFKBIA, SERPINB8, IL23A, PIGA, HLA-DRB4, GPX5, HCK, TRIM37, GPX4, MAP3K7CL, MMP8, CHST1, CCL28, EDN1, SERPINA1, UNC119, CD1D, CD38, TIA1, PIK3CD, ABL2,
JAK1, DNTT, ESAM, CSN1S1, AQP4, BAX, TGFB2, TLR1, SLC75A1, LEP, ICAM2, PGF, PDC, ASB8, STAT4, BCL2L1, MEFV, PAPPA2, CD84, LILRA2, CCL19, RCL1, ADCY2, PCNA, NFAM1,
CD1B, IVD, RAG1, DUOXA1, CAP2, STXBP6, MS4A3, ADORA3, BDNF, NOD2, PTGER4, CD300LF, ADAT3, CCL20, OXER1, SCGB3A2, TOMM5, CCR6, ITGA5, PLA2G10, SSH1, NCLN, MBTPS1, EGFR, HELT,
TNFRSF14, IL13RA1, MIR223, GSDMC, MGST3, LGALS3BP, HPGDS, RELA, IL27RA, PLG, MAPK3, SPI1, SRCIN1, MUC1, KCTD7, MAPK8IP3, PLCD3, CXCR4, VAMP2, NBPF10, RORC, STX4, NLRP3, PLA2G2A, TNFSF10,
PLAU, STAT5A, DEFA1B, ABCF1, CLEC7A, OSMR, IFNG, ITGAE, JAK3, HDC, TIMP2, SMAD2, SLC7A5P2, BCL6, MADCAM1, ZNF12, SLC6A20, KLK7, DEFA1, PLA2G5, FCGR3A, CYBB, HVCN1, GMPS, MGAM,
IGFBP4, LARS1, SPRED1
